Organism: Homo sapiens
Source: miEAA, miRPathDB Reactome mature

microRNAs (19):
- hsa-miR-1293
- hsa-miR-4483
- hsa-miR-6841-3p
- hsa-miR-626
- hsa-miR-6876-3p
- hsa-miR-4308
- hsa-miR-7160-3p
- hsa-miR-302b-3p
- hsa-miR-3152-3p
- hsa-miR-541-3p
- hsa-miR-1915-5p
- hsa-miR-223-3p
- hsa-miR-3651
- hsa-miR-296-5p
- hsa-miR-550a-3p
- hsa-miR-654-5p
- hsa-miR-331-3p
- hsa-miR-6846-3p
- hsa-miR-200c-5p

microRNA set: RNA Polymerase III Abortive And Retractive Initiation
